Organism: Candida albicans SC5314
Source: Gene Ontology annotations
Aspect: molecular function
Evidence codes: IBA biological aspect of ancestor; IEA electronic annotation

Genes annotated directly (2):
- CAALFM_CR03110WA: enables, IEA; IBA
- GUS1: enables, IBA

GO term: glutamate-tRNA ligase activity
Catalysis of the reaction: ATP + L-glutamate + tRNA(Glu) = AMP + diphosphate + L-glutamyl-tRNA(Glu).
Identifier: GO:0004818
Synonyms: glutamyl-tRNA synthetase activity
Parent terms: is a aminoacyl-tRNA ligase activity
